Organism: Escherichia coli K-12
Source: Gene Ontology annotations
Aspect: molecular function
Evidence codes: IBA biological aspect of ancestor; IEA electronic annotation; ISS sequence or structural similarity

Genes annotated directly (1):
- hisI: enables, IEA; IBA; ISS PMID:3018428

GO term: phosphoribosyl-AMP cyclohydrolase activity
Catalysis of the reaction: 1-(5-phosphonatoribosyl)-5'-AMP + H2O = 1-(5-phosphoribosyl)-5-[(5-phosphoribosylamino)methylideneamino]imidazole-4-carboxamide.
Identifier: GO:0004635
Parent terms: is a cyclohydrolase activity
